# Inh L1-3 VIP FNDC1, allen brain

Organism: Homo sapiens
Source: Human Reference Atlas ASCT+B tables
Organ: allen brain
References: Bakken, Trygve E et al. 2021. “Comparative Cellular Analysis of Motor Cortex in Human, Marmoset and Mouse.” Nature 598 (7879): 111–19. https://doi.org/10.1038/s41586-021-03465-8.; https://doi.org/10.1038/s41586-021-03465-8

Gene markers (3):
- KCNH8 (potassium voltage-gated channel subfamily H member 8)
- LOC101927286
- LOC101928842 (uncharacterized LOC101928842)

Located in: Primary motor cortex
